cytoplasm protein quality control by the ubiquitin-proteasome system
Sus scrofa, Gene Ontology annotations

The chemical reactions and pathways resulting in the breakdown of misfolded proteins in the cytoplasm, which are targeted to cytoplasmic proteasomes for degradation.

Identifier: GO:0071629
Synonyms: cytoplasm-associated proteasomal ubiquitin-dependent protein breakdown; cytoplasm-associated proteasomal ubiquitin-dependent protein catabolism; cytoplasm-associated proteasomal ubiquitin-dependent protein degradation; ubiquitin-dependent catabolism of misfolded proteins by cytoplasm-associated proteasome
Parent terms: is a proteasome-mediated ubiquitin-dependent protein catabolic process; is a cytoplasm protein quality control; part of cellular response to misfolded protein
Aspect: biological process
Evidence codes: IBA biological aspect of ancestor; IEA electronic annotation

Genes annotated directly (3):
- RNF126 (ring finger protein 126): involved in, IBA
- UBR4 (ubiquitin protein ligase E3 component n-recognin 4): involved in, IEA
- UBR5 (ubiquitin protein ligase E3 component n-recognin 5): involved in, IEA
